eye hemorrhage
Mus musculus, Mouse Genome Informatics, Mammalian Phenotype annotations of single-gene genotypes

bleeding into the eye

Identifier: MP:0006203
Synonyms: eye haemorrhage
Parent terms: is a internal hemorrhage; is a abnormal eye physiology
Child terms with annotated genes: retina hemorrhage (5); hyphema (1)

Genes whose perturbation gives this phenotype (53):
- Acsl5 (acyl-CoA synthetase long-chain family member 5): Acsl5<tm1.1(KOMP)Vlcg>/Acsl5<tm1.1(KOMP)Vlcg>
- Adamts1 (ADAM metallopeptidase with thrombospondin type 1 motif 1): Adamts1<em1(IMPC)Mbp>/Adamts1<+>
- Adgrl4 (adhesion G protein-coupled receptor L4): Adgrl4<em1(IMPC)Mbp>/Adgrl4<em1(IMPC)Mbp>
- Adig (adipogenin): Adig<tm1.1(KOMP)Vlcg>/Adig<tm1.1(KOMP)Vlcg>
- Atp1b1 (ATPase, Na+/K+ transporting, beta 1 polypeptide): Atp1b1<em1(IMPC)Mbp>/Atp1b1<+>
- Awat2 (acyl-CoA wax alcohol acyltransferase 2): Awat2<em1(IMPC)Mbp>/Awat2<em1(IMPC)Mbp>; Awat2<em1(IMPC)Mbp>/Y
- Cd109 (CD109 antigen): Cd109<tm1.1(KOMP)Vlcg>/Cd109<tm1.1(KOMP)Vlcg>
- Cd36 (CD36 molecule): Cd36<em1(IMPC)Mbp>/Cd36<em1(IMPC)Mbp>
- Cdh26 (cadherin-like 26): Cdh26<tm1.1(KOMP)Vlcg>/Cdh26<tm1.1(KOMP)Vlcg>
- Clec5a (C-type lectin domain family 5, member a): Clec5a<em1(IMPC)Mbp>/Clec5a<em1(IMPC)Mbp>
- Col4a1 (collagen, type IV, alpha 1): Col4a1<ENU4004>/Col4a1<+> PMID:17179069
- Csmd3 (CUB and Sushi multiple domains 3): Csmd3<em1(IMPC)Mbp>/Csmd3<em1(IMPC)Mbp>
- Disc1 (disrupted in schizophrenia 1): Disc1<em1(IMPC)Mbp>/Disc1<em1(IMPC)Mbp>
- Dnase1l2 (deoxyribonuclease 1-like 2): Dnase1l2<tm1.1(KOMP)Wtsi>/Dnase1l2<tm1.1(KOMP)Wtsi>
- Dzank1 (double zinc ribbon and ankyrin repeat domains 1): Dzank1<tm1b(KOMP)Wtsi>/Dzank1<tm1b(KOMP)Wtsi>
- Eef1d (eukaryotic translation elongation factor 1 delta): Eef1d<em1(IMPC)Mbp>/Eef1d<+>
- Eif4ebp3 (eukaryotic translation initiation factor 4E binding protein 3): Eif4ebp3<tm1.1(KOMP)Vlcg>/Eif4ebp3<tm1.1(KOMP)Vlcg>
- Evc2 (EvC ciliary complex subunit 2): Evc2<em1(IMPC)Mbp>/Evc2<em1(IMPC)Mbp>
- Fbln1 (fibulin 1): Fbln1<Gt(XST011)Byg>/Fbln1<Gt(XST011)Byg> PMID:18538758
- Fbxo41 (F-box protein 41): Fbxo41<tm1.1(KOMP)Vlcg>/Fbxo41<tm1.1(KOMP)Vlcg>
- Grip1 (glutamate receptor interacting protein 1): Grip1<eb>/Grip1<eb> PMID:10974668
- Hacd3 (3-hydroxyacyl-CoA dehydratase 3): Hacd3<em1(IMPC)Mbp>/Hacd3<em1(IMPC)Mbp>
- Ino80c (INO80 complex subunit C): Ino80c<em1(IMPC)J>/Ino80c<+>
- Inpp5e (inositol polyphosphate-5-phosphatase E): Inpp5e<tm1.1(KOMP)Vlcg>/Inpp5e<+>
- Kctd1 (potassium channel tetramerisation domain containing 1): Kctd1<em1(IMPC)J>/Kctd1<em1(IMPC)J>
- Kdm3a (lysine (K)-specific demethylase 3A): Kdm3a<em1(IMPC)Mbp>/Kdm3a<em1(IMPC)Mbp>
- Kirrel1 (kirre like nephrin family adhesion molecule 1): Kirrel1<em1(IMPC)Mbp>/Kirrel1<+>
- Lrsam1 (leucine rich repeat and sterile alpha motif containing 1): Lrsam1<em1(IMPC)Bay>/Lrsam1<em1(IMPC)Bay>
- Lyplal1 (lysophospholipase-like 1): Lyplal1<tm1b(KOMP)Wtsi>/Lyplal1<tm1b(KOMP)Wtsi>
- M6pr (mannose-6-phosphate receptor, cation dependent): M6pr<em1(IMPC)Mbp>/M6pr<em1(IMPC)Mbp>
- Map3k9 (mitogen-activated protein kinase kinase kinase 9): Map3k9<em1(IMPC)Mbp>/Map3k9<em1(IMPC)Mbp>
- Msi2 (musashi RNA-binding protein 2): Msi2<em1(IMPC)Mbp>/Msi2<em1(IMPC)Mbp>
- Neurl4 (neuralized E3 ubiquitin protein ligase 4): Neurl4<em1(IMPC)Mbp>/Neurl4<em1(IMPC)Mbp>
- Nhlh2 (nescient helix loop helix 2): Nhlh2<tm1b(KOMP)Mbp>/Nhlh2<tm1b(KOMP)Mbp>
- Nsg1 (neuron specific gene family member 1): Nsg1<tm1.1(KOMP)Vlcg>/Nsg1<tm1.1(KOMP)Vlcg>
- Pdgfrb (platelet derived growth factor receptor, beta polypeptide): Pdgfrb<tm1Sor>/Pdgfrb<tm8Sor> PMID:14624252; Pdgfrb<tm1Sor>/Pdgfrb<tm9Sor> PMID:14624252; Pdgfrb<redeye>/Pdgfrb<redeye> PMID:23633653
- Pfkfb4 (6-phosphofructo-2-kinase/fructose-2,6-biphosphatase 4): Pfkfb4<tm1b(KOMP)Wtsi>/Pfkfb4<tm1b(KOMP)Wtsi>
- Pld4 (phospholipase D family member 4): Pld4<em1(IMPC)Mbp>/Pld4<em1(IMPC)Mbp>
- Plg (plasminogen): Plg<tm1Jld>/Plg<tm1Jld> PMID:9473227
- Polb (polymerase (DNA directed), beta): Polb<tm1a(KOMP)Wtsi>/Polb<tm1a(KOMP)Wtsi>
- Prrc2b (proline-rich coiled-coil 2B): Prrc2b<tm1a(EUCOMM)Wtsi>/Prrc2b<tm1a(EUCOMM)Wtsi>
- Rabl2 (RAB, member RAS oncogene family-like 2): Rabl2<tm1.1(KOMP)Wtsi>/Rabl2<tm1.1(KOMP)Wtsi>
- Rbp4 (retinol binding protein 4, plasma): Rbp4<tm1.1(KOMP)Vlcg>/Rbp4<tm1.1(KOMP)Vlcg>
- Ryk (receptor-like tyrosine kinase): Ryk<em1(IMPC)Mbp>/Ryk<+>
- Tbx3 (T-box 3): Tbx3<em1(IMPC)Mbp>/Tbx3<+>
- Tmem145 (transmembrane protein 145): Tmem145<em1(IMPC)Mbp>/Tmem145<em1(IMPC)Mbp>
- Tmem163 (transmembrane protein 163): Tmem163<em1(IMPC)Mbp>/Tmem163<em1(IMPC)Mbp>
- Ube3b (ubiquitin protein ligase E3B): Ube3b<em1(IMPC)Bay>/Ube3b<+>
- Vcan (versican): Vcan<em2(IMPC)Mbp>/Vcan<+>
- Vstm2a (V-set and transmembrane domain containing 2A): Vstm2a<em1(IMPC)Mbp>/Vstm2a<em1(IMPC)Mbp>
- Ypel3 (yippee like 3): Ypel3<tm1.1(KOMP)Vlcg>/Ypel3<tm1.1(KOMP)Vlcg>
- Zbtb20 (zinc finger and BTB domain containing 20): Zbtb20<tm1Stoy>/Zbtb20<tm1Stoy> PMID:22689450
- Zhx3 (zinc fingers and homeoboxes 3): Zhx3<tm1.1(KOMP)Vlcg>/Zhx3<tm1.1(KOMP)Vlcg>

Further genes annotated to more specific terms (5):
Il18, Tspan12, Vegfa, Sh3pxd2b, Fzd4
